Organism: Homo sapiens
Source: Probes & Drugs

Targets (6):
- ALDH1A1 (aldehyde dehydrogenase 1 family member A1): biochemical pActivity 4.85
- FBXO3 (F-box protein 3): biochemical pActivity 5.4
- LMNA (lamin A/C): biochemical pActivity 6.15
- MAPT (microtubule associated protein tau): biochemical pActivity 4.9
- RORC (RAR related orphan receptor C): biochemical pActivity 4.65
- SMN1 (survival of motor neuron 1, telomeric): biochemical pActivity 4.95

Compound: PD230689
